Bifidobacterium longum subsp. suis: curated Gene Ontology annotations
Source: UniProt-GOA
Evidence codes: IDA direct assay

choloylglycine hydrolase activity (molecular function, GO:0045302)
- I3QNT8 (Choloylglycine hydrolase/NAAA C-terminal domain-containing protein): enables, IDA PMID:25470405
